NAD biosynthesis II (from tryptophan)
Mus musculus, MouseCyc, ConsensusPathDB

Genes (10):
Kynu, Ido1, Nadsyn1, Nmnat2, Haao, Kmo, Afmid, Nmnat1, Qprt, Tdo2
